Organism: Arabidopsis thaliana
Source: Gene Ontology annotations
Aspect: molecular function
Evidence codes: IDA direct assay; IMP mutant phenotype

Genes annotated directly (5):
- AT1G70480 (OBP32pep, putative (DUF220)): enables, IDA PMID:31068459
- AT4G04340 (ERD (early-responsive to dehydration stress) family protein): enables, IDA PMID:25162526
- CNGC12 (cyclic nucleotide-gated channel 12): enables, IMP PMID:18643993
- GLR1.1 (glutamate receptor 1.1): enables, IDA PMID:18625242
- GLR1.4 (glutamate receptor 1.4): enables, IDA PMID:18625242

Further genes annotated to more specific terms (117):
- ACA1
- AT1G03070 (Bax inhibitor-1 family protein)
- AT1G09575 (calcium uniporter-like protein (DUF607))
- AT1G10090 (Early-responsive to dehydration stress protein (ERD4))
- AT1G10800 (voltage-gated hydrogen channel-like protein)
- AT1G11960 (ERD (early-responsive to dehydration stress) family protein)
- AT1G32090 (early-responsive to dehydration stress protein (ERD4))
- AT1G45170 (outer envelope pore 24B-like protein)
- AT1G51650 (ATP synthase epsilon chain)
- AT1G57610 (calcium uniporter (DUF607))
- AT1G62320 (ERD (early-responsive to dehydration stress) family protein)
- AT1G69450 (Early-responsive to dehydration stress protein (ERD4))
- AT2G07698 (ATPase, F1 complex, alpha subunit protein)
- AT2G07741 (ATPase, F0 complex, subunit A protein)
- AT2G19680 (Mitochondrial ATP synthase subunit G protein)
- AT2G23790 (calcium uniporter (DUF607))
- AT3G12030 (transmembrane/coiled-coil protein (Protein of unknown function DUF106, transmembrane))
- AT3G21620 (ERD (early-responsive to dehydration stress) family protein)
- AT3G54510 (Early-responsive to dehydration stress protein (ERD4))
- AT4G00895 (ATPase, F1 complex, OSCP/delta subunit protein)
- AT4G02690 (Bax inhibitor-1 family protein)
- AT4G02900 (ERD (early-responsive to dehydration stress) family protein)
- AT4G14730 (Bax inhibitor-1 family protein)
- AT4G15430 (ERD (early-responsive to dehydration stress) family protein)
- AT4G15470 (Bax inhibitor-1 family protein)
- AT4G17580 (Bax inhibitor-1 family protein)
- AT4G22120 (ERD (early-responsive to dehydration stress) family protein)
- AT4G26210 (Mitochondrial ATP synthase subunit G protein)
- AT4G29480 (Mitochondrial ATP synthase subunit G protein)
- AT4G35870 (early-responsive to dehydration stress protein (ERD4))
- AT4G36820 (calcium uniporter (DUF607))
- AT5G06660 (transmembrane/coiled-coil protein (Protein of unknown function DUF106, transmembrane))
- AT5G08670 (ATP synthase alpha/beta family protein)
- AT5G08680 (ATP synthase alpha/beta family protein)
- AT5G08690 (ATP synthase alpha/beta family protein)
- AT5G42610 (calcium uniporter (DUF607))
- AT5G42960 (outer envelope pore 24B-like protein)
- AT5G47030 (ATPase, F1 complex, delta/epsilon subunit)
- AT5G47130 (Bax inhibitor-1 family protein)
- AT5G66650 (calcium uniporter (DUF607))
- ATGLR1.2 (Glutamate receptor family protein)
- atp1 (ATPase subunit 1)
- ATP3 (gamma subunit of Mt ATP synthase)
- ATP4
- ATP5 (delta subunit of Mt ATP synthase)
- ATP6-1
- atp6-2
- atpA (ATP synthase CF1 alpha subunit)
- atpB (ATP synthase CF1 beta subunit)
- ATPC1 (ATPase, F1 complex, gamma subunit protein)
- ATPC2 (ATPase, F1 complex, gamma subunit protein)
- ATPD (F-type H+-transporting ATPase subunit delta)
- atpE (ATP synthase CF1 epsilon subunit)
- atpF (ATP synthase CF0 B subunit)
- atpH (ATP synthase CF0 C subunit)
- atpI (ATP synthase CF0 A subunit)
- ATPQ (ATP synthase D chain)
- BI1 (BAX inhibitor 1)
- BIL4 (Bax inhibitor-1 family protein)
- CNBT1 (cyclic nucleotide-binding transporter 1)
- CNGC1 (cyclic nucleotide gated channel 1)
- CNGC10 (cyclic nucleotide gated channel 10)
- CNGC11 (cyclic nucleotide-gated channels)
- CNGC13 (cyclic nucleotide-gated channel 13)
- CNGC14 (cyclic nucleotide-gated channel 14)
- CNGC15 (cyclic nucleotide-gated channel 15)
- CNGC16 (cyclic nucleotide-gated channel 16)
- CNGC17 (cyclic nucleotide-gated channel 17)
- CNGC18 (cyclic nucleotide-gated channel 18)
- CNGC19 (cyclic nucleotide gated channel 19)
- CNGC3 (cyclic nucleotide gated channel 3)
- CNGC4
- CNGC5 (cyclic nucleotide gated channel 5)
- CNGC6 (cyclic nucleotide-gated channel 6)
- CNGC7 (cyclic nucleotide gated channel 7)
- CNGC8 (cyclic nucleotide gated channel 8)
- CNGC9 (cyclic nucleotide gated channel 9)
- DND1 (Cyclic nucleotide-regulated ion channel family protein)
- ERD4 (Early-responsive to dehydration stress protein (ERD4))
- GLR1.3 (glutamate receptor 1.3)
- GLR2 (glutamate receptor 2)
- GLR2.1 (glutamate receptor 2.1)
- GLR2.2 (glutamate receptor 2.2)
- GLR2.3 (glutamate receptor 2.3)
- GLR2.4 (glutamate receptor 2.4)
- GLR2.5 (glutamate receptor 2.5)
- GLR2.6 (glutamate receptor 2.6)
- GLR2.7 (glutamate receptor 2.7)
- GLR2.8 (glutamate receptor 2.8)
- GLR2.9 (glutamate receptor 2.9)
- GLR3.3 (glutamate receptor 3.3)
- GLR3.4 (glutamate receptor 3.4)
- GLR3.5 (glutamate receptor 3.5)
- GLR3.6 (glutamate receptor 3.6)
- GLR5 (glutamate receptor 5)
- GLUR2 (glutamate receptor 2)
- GORK (gated outwardly-rectifying K+ channel)
- HYP1 (hypothetical protein 1)
- KAT1 (1)
- KAT2 (potassium channel KAT1-like protein)
- KAT3 (potassium channel protein)
- KCO1 (Outward rectifying potassium channel protein)
- KCO2 (Ca2+ activated outward rectifying K+ channel 2)
- KCO3 (Ca2+ activated outward rectifying K+ channel 3)
- KCO5 (Ca2+ activated outward rectifying K+ channel 5)
- KCO6 (Ca2+ activated outward rectifying K+ channel 6)
- KT1
- KT2/3 (potassium transport 2/3)
- KT5 (K+ transporter 5)
- MCA1 (PLAC8 family protein)
- MCA2 (PLAC8 family protein)
- RXW8 (GDSL-like lipase/acylhydrolase superfamily protein)
- SKOR (STELAR K+ outward rectifier)
- SPIK (Shaker pollen inward K+ channel)
- TPC1 (two-pore channel 1)
- TPK4 (Outward rectifying potassium channel protein)
- VMA10 (vacuolar membrane ATPase 10)

GO term: monoatomic cation channel activity
Enables the energy-independent facilitated diffusion of a monoatomic cation through a transmembrane aqueous pore or channel.
Identifier: GO:0005261
Synonyms: cation diffusion facilitator activity
Parent terms: is a monoatomic ion channel activity; is a monoatomic cation transmembrane transporter activity
Child terms with annotated genes: calcium channel activity (61); potassium channel activity (24); sodium channel activity (1); proton channel activity (29); voltage-gated monoatomic cation channel activity (27); ligand-gated monoatomic cation channel activity (29)
